Organism: Mus musculus
Source: TransmiR v3, literature

Activated microRNAs (6):
- mmu-mir-23a: PMID 24824656
- mmu-mir-23b: PMID 24824656
- mmu-mir-24-1: PMID 24824656
- mmu-mir-24-2: PMID 24824656
- mmu-mir-27a: feedback loop; PMID 24824656
- mmu-mir-27b: feedback loop; PMID 24824656

Transcription factor: Men1 (multiple endocrine neoplasia 1)
